# corticotropin-releasing hormone binding

Organism: Macaca mulatta
Source: Gene Ontology annotations
Aspect: molecular function
Evidence codes: IBA biological aspect of ancestor; IEA electronic annotation

Binding to corticotropin-releasing hormone, a polypeptide hormone involved in the stress response. It is released by the hypothalamus and stimulates the release of corticotropin by the anterior pituitary gland.

Genes annotated directly (2):
- CRHBP (corticotropin releasing hormone binding protein): enables, IBA; IEA
- CRHR1 (corticotropin releasing hormone receptor 1): enables, IBA

Identifier: GO:0051424
Synonyms: corticoliberin binding; corticotropin-releasing factor binding; CRF binding; CRH binding
Parent terms: is a peptide hormone binding
